Organism: Xenopus tropicalis
Source: Gene Ontology annotations
Aspect: biological process
Evidence codes: IEA electronic annotation

Genes annotated directly (2):
- abca12 (ATP binding cassette subfamily A member 12): acts upstream of or within, IEA
- LOC116407817 (ATP-binding cassette sub-family A member 12-like): acts upstream of or within, IEA

Further genes annotated to more specific terms (2):
- nr1h2 (nuclear receptor subfamily 1 group H member 2)
- zdhhc8 (zinc finger DHHC-type containing 8)

GO term: positive regulation of cholesterol transport
Any process that activates or increases the frequency, rate or extent of the directed movement of cholesterol into, out of or within a cell, or between cells, by means of some agent such as a transporter or pore.
Identifier: GO:0032376
Synonyms: up regulation of cholesterol transport; up-regulation of cholesterol transport; upregulation of cholesterol transport
Parent terms: is a positive regulation of sterol transport; is a regulation of cholesterol transport
Regulates: positively regulates cholesterol transport
Child terms with annotated genes: positive regulation of cholesterol efflux (2)
